Gene list: il5
Species: Homo sapiens
Database: Harmonizome dataset GeneRIF Biological Term Annotations
Description: Interacting selectively and non-covalently with the interleukin-5 receptor. (Gene Ontology, GO_0005137)
Set type: biological term
Association: gene-biological term associations from literature-supported statements describing functions of genes
Measurement: association by literature curation

Genes (68):
- CSF2RB (colony stimulating factor 2 receptor subunit beta)
- CX3CL1 (C-X3-C motif chemokine ligand 1)
- IGHE (immunoglobulin heavy constant epsilon)
- JUN (Jun proto-oncogene, AP-1 transcription factor subunit)
- EP300 (EP300 lysine acetyltransferase)
- IL6 (interleukin 6)
- CCL23 (C-C motif chemokine ligand 23)
- IL5RA (interleukin 5 receptor subunit alpha)
- IL13 (interleukin 13)
- TNF (tumor necrosis factor)
- IL5 (interleukin 5)
- SIGLEC8 (sialic acid binding Ig like lectin 8)
- HDAC4 (histone deacetylase 4)
- SLC9A1 (solute carrier family 9 member A1)
- IFNG (interferon gamma)
- IL33R (interleukin 33 receptor)
- CCL11 (C-C motif chemokine ligand 11)
- MYC (MYC proto-oncogene, bHLH transcription factor)
- IFNA1 (interferon alpha 1)
- JAK1 (Janus kinase 1)
- MAPK3 (mitogen-activated protein kinase 3)
- VEGFA (vascular endothelial growth factor A)
- CCL17 (C-C motif chemokine ligand 17)
- IL10 (interleukin 10)
- IL25 (interleukin 25)
- IL33 (interleukin 33)
- FUCA1 (alpha-L-fucosidase 1)
- PRKCD (protein kinase C delta)
- IL3RA (interleukin 3 receptor subunit alpha)
- CSF3 (colony stimulating factor 3)
- IL4 (interleukin 4)
- CCL2 (C-C motif chemokine ligand 2)
- ADIPOQ (adiponectin, C1Q and collagen domain containing)
- MAPK1 (mitogen-activated protein kinase 1)
- BCL6 (BCL6 transcription repressor)
- IL1B (interleukin 1 beta)
- IL20 (interleukin 20)
- PRKCA (protein kinase C alpha)
- CCL22 (C-C motif chemokine ligand 22)
- CSF2 (colony stimulating factor 2)
- NSD2 (nuclear receptor binding SET domain protein 2)
- IL17A (interleukin 17A)
- LEP (leptin)
- FUCA2 (alpha-L-fucosidase 2)
- JAK2 (Janus kinase 2)
- IL9 (interleukin 9)
- NFKB1 (nuclear factor kappa B subunit 1)
- IL7 (interleukin 7)
- IFNL2 (interferon lambda 2)
- GATA3 (GATA binding protein 3)
- MMP9 (matrix metallopeptidase 9)
- SMAD7 (SMAD family member 7)
- TLR2 (toll like receptor 2)
- TGFB1 (transforming growth factor beta 1)
- IL1RN (interleukin 1 receptor antagonist)
- ITGB2 (integrin subunit beta 2)
- NR3C1 (nuclear receptor subfamily 3 group C member 1)
- IL1R1 (interleukin 1 receptor type 1)
- CXCL10 (C-X-C motif chemokine ligand 10)
- TNFSF4 (TNF superfamily member 4)
- CARD11 (caspase recruitment domain family member 11)
- NFATC1 (nuclear factor of activated T cells 1)
- IL2 (interleukin 2)
- DNM2 (dynamin 2)
- CXCL8 (C-X-C motif chemokine ligand 8)
- MMP2 (matrix metallopeptidase 2)
- TLR7 (toll like receptor 7)
- RNASE3 (ribonuclease A family member 3)
